Organism: Homo sapiens
Source: Harmonizome dataset COSMIC Cell Line Gene Mutation Profiles
Set type: cell line
Association: gene-cell line associations by mutation of gene in cell line
Measurement: gene mutation by data aggregation

Genes (586):
CPNE4 FRG1 MAN2B1 MICAL2 GRAMD4 ANKS1A ITGB2 OR5K1 NCBP1 DCDC1 YBX1 FOXG1 HM13 YOD1 TRAPPC8 LRFN4 KNTC1 CPEB1 PLXND1 HPX NAA38 PIF1 GAR1 ASPRV1 SLC35E1
TRPV2 VAV2 NR4A3 PCDHGB1 TMC6 TMIGD2 CLEC12B ITPRIPL2 SLC6A2 WWTR1 CLTCL1 ZNF341 MYO6 POTEI ACSL5 ZNF571 DGKI MTMR12 COL12A1 CUL5 IQSEC3 GPR152 LCLAT1 HNF1A DNAI1
CR1L ATP10A DUS3L ADARB1 SSTR1 NEK7 P2RX4 P3H2 ZIM2 KCNQ3 PKHD1L1 KIRREL3 PLXNA4 CTBP2 ZNF264 GPC5 FBXL3 NEK3 ARNT ABCC6 CNGA2 NOS3 ESAM WBP2NL KANK2
CDS1 TRPC7 PPP1R3D PZP CEP162 KLF5 RBM11 ZNF764 SRRM2 DCHS1 FUBP1 JAKMIP1 PDS5B SPOCK1 SERPINA12 ACE CCDC15 DMXL1 MGAT5B HNRNPM TMEM132D RELL2 KPNA2 DNAH8 WASHC2C
NLGN4X CNGB1 TMEM131 PEAR1 CDC42BPA ZFTRAF1 SLC17A2 TP63 CHD8 DDX11 CFLAR MUC17 TTC39B KMT2D NECTIN2 ATAD3B GRIA1 SLC1A2 AK9 CUBN SLC5A11 EHD2 CCT8L2 PROM1 KIF5A
ZXDB CHTF18 HFM1 IFNAR1 NUP43 TFIP11 IFT81 NTSR2 SLC38A10 RPS23 TIAM2 ADCY2 N4BP2 CDKN2D KIAA1614 GPR83 SNX13 SYNE1 GCM2 MYO10 AKAP13 ZNF713 HLA-DQA2 CRISPLD2 DLC1
ZNF552 FAM13B PHRF1 PDE4DIP BOD1L1 SCN9A GLCCI1 MUC16 PCDHB5 NKAPL KBTBD8 SLBP ZC3H13 SERINC4 ITPR3 NCAPD2 FKRP WNK1 BTD ZNF556 LILRB5 PRKD3 RFC1 UTRN TJP1
PLXNA2 HEATR5B ERLEC1 CCDC144CP XIRP2 C2CD2 GSG1L ZNF582 RUFY2 MUC6 CEP120 ANKRD13D ZNF486 NFRKB PREP MUC12 POMT2 GABPB2 PKD1L1 RPL4 TGM6 INO80 MKX ZNF708 SNAPC2
HEPACAM2 THADA C6 SH3RF1 LIG1 PRKG2 CEBPZ MUC4 RAI1 TAS1R3 BSND FLNB RNF4 LRP5 NKX2-8 VPS54 ITGA1 SSH1 MACF1 FREM1 WASHC2A TRRAP EMP3 MRC2 CMTR2
OR10G7 SLC4A3 GCA MTCL1 ZNHIT6 TAS2R8 IPPK TCEANC2 SLC23A3 TECTA UBAC1 REV1 ATG4D MUC21 DAGLA USP17L2 GSDMB RANBP2 STRC EEF1D OR2L13 ARHGAP9 TRAK2 TRIOBP FBP2
ZNF175 ZFP64 NKX6-2 PKP4 PLAGL2 GLP2R DST COL4A4 MAPK8IP3 AASS GRK5 DCHS2 PCDHA7 LAP3 PPAN DHX38 OR10H3 MEI1 MTMR4 OR3A2 DTHD1 ARFGAP2 RASGEF1A MUC19 USO1
ITPR2 SMAD3 FLG CGN MAML2 PODXL2 CDS2 FOXB2 OFCC1 ZNF445 LRRC27 RGS22 PRAG1 HBP1 PKD1L2 PDCD11 H3C1 IL17RD SPTY2D1 CHD5 TAS1R2 SCN3A GIMAP5 SPATA31D1 SF1
PATJ TNRC18 FBXO47 DSC2 GUCY1A2 ZNF251 COL1A2 DNAH2 ARHGAP11A FAM234B TCEA2 PIK3C2G SALL4 PCDHAC1 RIC8B NT5C1A HIPK2 COL11A1 TMEM51 MXRA5 MTCL2 OR2D3 ZNF208 H4C4 IGSF9
GRM6 NGF TMEM130 CIAO3 ANKRD26 NF1 LRWD1 VSTM5 ATP6V1A POU4F1 NKIRAS1 SORBS1 ZFYVE26 VWA5A MYO1E ASPM TJP2 FAT1 WDR12 ALMS1 TMC2 RECK CBX2 CDH6 LTBP4
CYFIP1 CRYBG2 MAP2K3 GATA1 TNFRSF10B KCTD10 UBR3 TUBGCP5 SLC25A51 POLG2 LIMD2 USP8 PPAN-P2RY11 ANGPTL3 CNOT1 ZFYVE28 FLRT1 KLK8 CYB561D2 TMEM105 GCKR TAP1 BCAS1 CRB1 KLB
OR52B6 CASR CAD MAMDC2 SLC66A3 CEACAM6 MED24 UMODL1 NEB ZNF143 KLHL24 SLC29A2 OR6F1 FAM110C AKR1E2 CDH1 ZNF836 TPTE TRMT9B STXBP3 PASD1 ANKRD31 KRT77 SLTM PLA2G4E
NFKBID NT5C2 TEP1 NSL1 KERA GNE SLC13A5 NCAM1 FCF1 CLEC7A DAB2IP CDH23 DUSP1 SAP30BP ZNF491 DYNC1H1 COX7A2L RASA3 WDR90 PRDM4 NUBP1 MATN3 CEP170 SMG1 ZNF254
NPC1L1 EPHB2 CDK16 KDM4E PCCB RET COL18A1 HOXA10 LCE3E FKBP15 MAP3K19 MYH1 LRRC15 STAB1 VPS52 CA9 ITGA8 FFAR4 IL13RA2 IGFALS CYP4Z1 BEST3 TBCK ZNF106 POGK
ETAA1 ABCA4 MRPS18A PNPLA7 DET1 KCNH7 SND1 HRH3 NEDD4 OR4A13P USP36 ZNF37A NFASC PXDN SERPINA10 CLCA1 CORO1A EPHA8 ROR2 RPL6 LAMA1 DSTN CLEC10A SMARCD3 TMEM255A
CDHR1 ZNF354C NOP53 ZNF90 SLC22A16 POLR1A RECQL ROR1 ARIH1 A2ML1 TMUB1 KIF27 DNAH3 ZBTB8B BRCA1 SLC4A5 FNBP1 IFT70A MYH2 COPS7B CMTM2 GRIN2A UBN2 PTCHD3 AGAP6
FOXI2 RBL2 DNAH9 WDR59 HEPHL1 FBLIM1 PTPN14 CACNA1G DENND1B AAMP BTBD7 ECSIT RNF41 LPA HLA-C TEPSIN FADS2 PCDHB15 NHERF4 SP2 USH2A ERN2 CTNNA2 SLC6A17 ARHGEF1
TMEM181 FEM1C CELA2B RPS16 ESYT2 PCDHGB4 FCN1 ANKRD28 TMEM138 MPP4 RUVBL2 CLDN25 GP1BA ZSCAN10 ZNF112 AKAP3 CHRNA4 TTN ZNF777 CAPN3 RGMB KLHL7 G6PC1 HRCT1 TM7SF2
SPATA31D4 GATB GABRG3 ITSN1 ZNG1A PPP3CC LNPEP PRRG3 ZNF790 OTOG ZNF878 OR4K5 EVPL MEIS1 MMP21 CDIPT FZD8 CD163L1 PWP2 CCNB1 GANAB USP20 MFGE8 MYL10 ARFGEF3
ZNF107 VPS13B SPPL2A STAT3 COX18 PIP4P1 ZNF716 NOMO1 TNRC6C SEC14L1 PLA2G4C

Gene set: NUGC-4
A immortal human stomach-derived cell line cell that has the characteristics: Human cell line derived from signet ring cell carcinoma of stomach. TKG0449 (Deposited from Tohoku Univ.). (Cell Line Ontology, CLO_0050789)
